GO term: DNA photolyase activity
Species: Gallus gallus
Database: Gene Ontology annotations
Description: Catalysis of the repair of a photoproduct resulting from ultraviolet irradiation of two adjacent pyrimidine residues in DNA.
Identifier: GO:0003913
Parent terms: is a carbon-carbon lyase activity; is a catalytic activity, acting on DNA
Child terms with annotated genes: deoxyribodipyrimidine photo-lyase activity (1)
Aspect: molecular function
Evidence codes: IEA electronic annotation

Genes annotated directly (1):
- LOC424919 (deoxyribodipyrimidine photo-lyase-like): enables, IEA
